RNA methyltransferase activity
Mus musculus, Gene Ontology annotations

Catalysis of the transfer of a methyl group from a donor to a nucleoside residue in an RNA molecule.

Identifier: GO:0008173
Parent terms: is a methyltransferase activity; is a catalytic activity, acting on RNA
Child terms with annotated genes: methyltransferase cap1 activity (2); mRNA methyltransferase activity (13); tRNA methyltransferase activity (32); rRNA methyltransferase activity (23); RNA 2'-O-methyltransferase activity (8); RNA cap trimethylguanosine synthase activity (1); snRNA methyltransferase activity (3); methyltransferase cap2 activity (1); RNA 5'-gamma-phosphate methyltransferase activity (1)
Aspect: molecular function
Evidence codes: IBA biological aspect of ancestor; IDA direct assay; IEA electronic annotation; ISO sequence orthology; ISS sequence or structural similarity

Genes annotated directly (9):
- Bcdin3d (BCDIN3 domain containing): enables, ISS; IBA; IEA; ISO
- Henmt1 (HEN1 methyltransferase homolog 1 (Arabidopsis)): enables, IDA PMID:17652135; IEA; IBA
- Mepce (methylphosphate capping enzyme): enables, ISS; IBA; IEA; ISO
- Mettl3 (methyltransferase 3, N6-adenosine-methyltransferase complex catalytic subunit): enables, ISO
- Mettl4 (methyltransferase 4, N6-adenosine): enables, ISS; IBA; ISO
- Nsun4 (NOL1/NOP2/Sun domain family, member 4): enables, ISO; IEA
- Spout1 (SPOUT domain containing methyltransferase 1): enables, IEA; ISO
- Tmt1a (thiol methyltransferase 1A1): enables, ISO
- Tmt1a3 (thiol methyltransferase 1A3): enables, ISO

Genes annotated directly: enables, IEA (15):
Trmt2a Nsun2 Mrm3 Mettl8 Nsun5 Mrm1 Nsun3 Thumpd2 Nop2 Thumpd3 Cmtr2 Trmt2b Tarbp1 Nsun6 Cmtr1

Further genes annotated to more specific terms (41):
Mettl2, Tgs1, Trmt10b, Mettl1, Fbl, Mettl14, Trmt44, Bud23, Rrp8, Mettl15, Mettl6, Rnmt, Tyw2, Ftsj3, Tyw3, Mrm2, Trmt5, Tfb2m, Trmt61a, Trmt1l, Alkbh8, Trmt11, Tfb1m, Mettl5, Mettl16,
Trmt10c, Lcmt2, Pcif1, Trmt10a, Fbll1, Trmt13, Fdxacb1, Dimt1, Trmt9b, Trdmt1, Trmt1, Trmo, Ftsj1, Zcchc4, Hpd, Emg1
